# TG(20:5(5Z,8Z,11Z,14Z,17Z)/16:1(9Z)/20:5(5Z,8Z,11Z,14Z,17Z))

Organism: Homo sapiens
Source: Harmonizome dataset HMDB Metabolites of Enzymes
Set type: metabolite
Association: protein-metabolite associations by manual literature curation
Measurement: association by literature curation

Genes (34):
LIPG APOA5 DGAT1 APOB PNPLA4 CPT1A PNLIP PNPLA3 PNLIPRP2 CEL CETP CES1 APOC3 MTTP APOA1 MOGAT3 LIPF APOE PNLIPRP1 CPT2 LPL MGLL P4HB APOA4 MOGAT2
SLC27A1 LIPA LIPE LIPC DGAT2 MOGAT1 CD36 PLB1 CPT1B

Link: http://www.hmdb.ca/metabolites/HMDB55717
